Small Lung MP:0003641
Mus musculus, Enrichr library MGI Mammalian Phenotype Level 4 2024

Set type: genes associated with a phenotype
Resource: http://www.informatics.jax.org/

Genes (61):
- Adamts18 (ADAM metallopeptidase with thrombospondin type 1 motif 18)
- Adgra2 (adhesion G protein-coupled receptor A2)
- Atg101 (autophagy related 101)
- Atmin (ATM interactor)
- Atp23 (ATP23 metallopeptidase and ATP synthase assembly factor homolog)
- Btbd18 (BTB domain containing 18)
- Ccn2 (cellular communication network factor 2)
- Cdk13 (cyclin dependent kinase 13)
- Celsr1 (cadherin, EGF LAG seven-pass G-type receptor 1)
- Creb1 (cAMP responsive element binding protein 1)
- Crebbp (CREB binding protein)
- Cyld (CYLD lysine 63 deubiquitinase)
- Dagla (diacylglycerol lipase, alpha)
- Dchs1 (dachsous cadherin related 1)
- Dhcr7 (7-dehydrocholesterol reductase)
- Dynll1 (dynein light chain LC8-type 1)
- Emb (embigin)
- Errfi1 (ERBB receptor feedback inhibitor 1)
- Fat4 (FAT atypical cadherin 4)
- Fbln1 (fibulin 1)
- Fendrr (Foxf1 adjacent non-coding developmental regulatory RNA)
- Fgf10 (fibroblast growth factor 10)
- Fgf18 (fibroblast growth factor 18)
- Fgf9 (fibroblast growth factor 9)
- Fgfr2 (fibroblast growth factor receptor 2)
- Foxf1 (forkhead box F1)
- Fubp1 (far upstream element (FUSE) binding protein 1)
- Fxr1 (FMR1 autosomal homolog 1)
- Gli2 (GLI-Kruppel family member GLI2)
- Gli3 (GLI-Kruppel family member GLI3)
- Hes1 (hes family bHLH transcription factor 1)
- Hhip (Hedgehog-interacting protein)
- Hnrnpa3 (heterogeneous nuclear ribonucleoprotein A3)
- Hyal1 (hyaluronoglucosaminidase 1)
- Irx1 (Iroquois homeobox 1)
- Kdm1a (lysine (K)-specific demethylase 1A)
- Lama5 (laminin, alpha 5)
- Lamc1 (laminin, gamma 1)
- Lhcgr (luteinizing hormone/choriogonadotropin receptor)
- Lrp4 (low density lipoprotein receptor-related protein 4)
- Mgp (matrix Gla protein)
- Mmp14 (matrix metallopeptidase 14 (membrane-inserted))
- Pbrm1 (polybromo 1)
- Pcsk5 (proprotein convertase subtilisin/kexin type 5)
- Prdm16 (PR domain containing 16)
- Pkd1 (polycystin 1, transient receptor potential channel interacting)
- Ptges3 (prostaglandin E synthase 3)
- Pth1r (parathyroid hormone 1 receptor)
- Pthlh (parathyroid hormone-like peptide)
- Raf1 (Raf1 proto-oncogene, serine/threonine kinase)
- Scrib (scribbled planar cell polarity)
- Sec24b (SEC24 homolog B, COPII coat complex component)
- Speg (SPEG complex locus)
- Stk40 (serine/threonine kinase 40)
- Sufu (SUFU negative regulator of hedgehog signaling)
- Syne1 (spectrin repeat containing, nuclear envelope 1)
- Tcf21 (transcription factor 21)
- Trps1 (transcriptional repressor GATA binding 1)
- Vangl2 (VANGL planar cell polarity 2)
- Wbp11 (WW domain binding protein 11)
- Zmynd11 (zinc finger, MYND domain containing 11)
